Organism: Homo sapiens
Source: Enrichr library CORUM
Set type: subunits of a protein complex or assembly
Resource: http://mips.helmholtz-muenchen.de/genre/proj/corum/

Genes (9):
- CCNA2 (cyclin A2)
- CDK2 (cyclin dependent kinase 2)
- POLA1 (DNA polymerase alpha 1, catalytic subunit)
- POLA2 (DNA polymerase alpha 2, accessory subunit)
- RFC1 (replication factor C subunit 1)
- RFC2 (replication factor C subunit 2)
- RFC3 (replication factor C subunit 3)
- RFC4 (replication factor C subunit 4)
- RFC5 (replication factor C subunit 5)

Set: RC complex (Replication competent complex) (human)
